WRKY75 binding targets (part 1 of 2)
Arabidopsis thaliana, Plant Cistrome DAP-seq (O'Malley et al. 2016)

Family: WRKY
Product: WRKY DNA-binding protein 75
GEO sample: GSM1925733
Assay: DAP-seq on PCR-amplified, unmethylated leaf genomic DNA
Peaks: 10424
Target rule: peak summit from 1,000 bp upstream to 200 bp downstream of the gene start

Genes with a peak near their start (3598):
2A6, 3BETAHSD/D1, A/N-InvD, AAC2, AAE18, AAE5, AAO3, AAP1, AAT1, ABA2, ABCA6, ABCB11, ABCB12, ABCB17, ABCB24, ABCB4, ABCB5, ABCB6, ABCC11, ABCC12, ABCG16, ABCG28, ABCG41, ABCG42, ABCI1,
ABCI12, ACA1, ACD6, ACI1, ACLA-1, ACLA-3, ACO1, ACO2, ACS, ACS5, ACT11, ACX1, ADF8, ADR1, AFB4, AGC2-1, AGD13, AGD4, AGD7, AGL15, AGL48, AGL57, AGL66, AGL91, AGL97,
AGO4, AGP11, AGP16, AGP27, AGP30, AGP6, AHP5, AIG2L, AKR4C10, ALAAT2, ALB1, ALD1, ALF5, ALG10, ALPHA DOX2, alpha-ADR, ALPHA-VPE, AMSH1, AMT1;1, AMY1, AMY2, AN, ANK1, ANL2, ANN5,
ANX1, APC3, APG12B, APL1, APM1, APO2, APR3, APRR6, APS3, APTX, APY1, ARF1, ARF8, ARFA1E, ARI12, ARI16, ARO4, ARR6, ARSK1, ASA1, ASB1, ASG5, ASG7, ASL1, AT-HSFB2B,
AT1G01115, AT1G01540, AT1G01660, AT1G02040, AT1G02360, AT1G02405, AT1G02410, AT1G02590, AT1G02610, AT1G02620, AT1G02810, AT1G03030, AT1G03210, AT1G03290, AT1G03370, AT1G03560, AT1G03740, AT1G04030, AT1G04171, AT1G04330, AT1G04360, AT1G04390, AT1G04420, AT1G04500, AT1G04540,
AT1G04645, AT1G04990, AT1G05020, AT1G05085, AT1G05450, AT1G05575, AT1G05577, AT1G05660, AT1G05675, AT1G05700, AT1G05894, AT1G05930, AT1G05950, AT1G06030, AT1G06120, AT1G06135, AT1G06137, AT1G06149, AT1G06330, AT1G06380, AT1G06650, AT1G06790, AT1G06840, AT1G07160, AT1G07170,
AT1G07175, AT1G07200, AT1G07280, AT1G07473, AT1G07476, AT1G07485, AT1G07840, AT1G08210, AT1G08340, AT1G08350, AT1G08360, AT1G08670, AT1G09160, AT1G09195, AT1G09370, AT1G09410, AT1G09645, AT1G09935, AT1G10040, AT1G10050, AT1G10090, AT1G10140, AT1G10180, AT1G10340, AT1G10385,
AT1G10417, AT1G10530, AT1G10590, AT1G10682, AT1G10745, AT1G10900, AT1G10990, AT1G11040, AT1G11050, AT1G11185, AT1G11300, AT1G11320, AT1G11470, AT1G11490, AT1G11500, AT1G11540, AT1G11572, AT1G11655, AT1G11740, AT1G11920, AT1G11925, AT1G11990, AT1G12010, AT1G12030, AT1G12150,
AT1G12160, AT1G12211, AT1G12250, AT1G12451, AT1G12760, AT1G12938, AT1G12990, AT1G13000, AT1G13010, AT1G13310, AT1G13380, AT1G13470, AT1G13480, AT1G13485, AT1G13550, AT1G13605, AT1G13609, AT1G13680, AT1G13750, AT1G14010, AT1G14020, AT1G14170, AT1G14180, AT1G14260, AT1G14390,
AT1G14600, AT1G14650, AT1G14688, AT1G14710, AT1G14960, AT1G14970, AT1G15030, AT1G15350, AT1G15400, AT1G15410, AT1G15450, AT1G15530, AT1G15540, AT1G15670, AT1G15757, AT1G15760, AT1G15800, AT1G15810, AT1G15885, AT1G15890, AT1G16100, AT1G16225, AT1G16635, AT1G16640, AT1G16670,
AT1G16930, AT1G17010, AT1G17160, AT1G17230, AT1G17270, AT1G17450, AT1G17600, AT1G17610, AT1G17640, AT1G17830, AT1G17850, AT1G17860, AT1G18290, AT1G18382, AT1G18390, AT1G18470, AT1G18485, AT1G18850, AT1G18940, AT1G19210, AT1G19240, AT1G19380, AT1G19390, AT1G19860, AT1G19880,
AT1G20040, AT1G20370, AT1G20380, AT1G20515, AT1G21150, AT1G21280, AT1G21370, AT1G21380, AT1G21520, AT1G21590, AT1G21770, AT1G21928, AT1G22040, AT1G22200, AT1G22270, AT1G22320, AT1G22570, AT1G22651, AT1G22810, AT1G23110, AT1G23120, AT1G23170, AT1G23440, AT1G23510, AT1G23560,
AT1G23610, AT1G23710, AT1G23720, AT1G23830, AT1G23840, AT1G24140, AT1G24210, AT1G24230, AT1G24240, AT1G24330, AT1G24430, AT1G24440, AT1G24485, AT1G25390, AT1G25460, AT1G26100, AT1G26380, AT1G26390, AT1G26410, AT1G26420, AT1G26430, AT1G26470, AT1G26690, AT1G26771, AT1G26773,
AT1G26930, AT1G27170, AT1G27180, AT1G27190, AT1G27330, AT1G27690, AT1G27695, AT1G27890, AT1G28250, AT1G28375, AT1G28390, AT1G28510, AT1G28710, AT1G28720, AT1G28740, AT1G28750, AT1G28790, AT1G28800, AT1G28810, AT1G28830, AT1G28840, AT1G28850, AT1G28860, AT1G28870, AT1G28910,
AT1G28920, AT1G28930, AT1G28940, AT1G28950, AT1G28970, AT1G28980, AT1G28990, AT1G29010, AT1G29020, AT1G29160, AT1G29179, AT1G29180, AT1G29290, AT1G29670, AT1G29730, AT1G29740, AT1G30020, AT1G30540, AT1G30550, AT1G30660, AT1G30700, AT1G30720, AT1G30730, AT1G30750, AT1G30755,
AT1G30757, AT1G30780, AT1G30860, AT1G30910, AT1G31163, AT1G31175, AT1G31220, AT1G31390, AT1G31920, AT1G32020, AT1G32720, AT1G33230, AT1G33340, AT1G33420, AT1G33430, AT1G33475, AT1G33600, AT1G33610, AT1G33612, AT1G33710, AT1G33840, AT1G33880, AT1G33900, AT1G33970, AT1G34050,
AT1G34150, AT1G34320, AT1G34360, AT1G34470, AT1G34570, AT1G34750, AT1G35210, AT1G35365, AT1G35435, AT1G35461, AT1G36640, AT1G36970, AT1G43680, AT1G44020, AT1G44030, AT1G44160, AT1G44780, AT1G44940, AT1G45015, AT1G45170, AT1G45180, AT1G45229, AT1G45236, AT1G45238, AT1G45240,
AT1G45242, AT1G45244, AT1G45246, AT1G47265, AT1G47370, AT1G47400, AT1G47497, AT1G47885, AT1G48070, AT1G48080, AT1G48200, AT1G48220, AT1G48330, AT1G48400, AT1G48490, AT1G48640, AT1G48780, AT1G48950, AT1G48970, AT1G49020, AT1G49030, AT1G49032, AT1G49390, AT1G49790, AT1G49800,
AT1G49870, AT1G49900, AT1G49960, AT1G50060, AT1G50180, AT1G50350, AT1G50440, AT1G50580, AT1G50732, AT1G50750, AT1G51270, AT1G51370, AT1G51400, AT1G51620, AT1G51645, AT1G51790, AT1G51805, AT1G51820, AT1G51823, AT1G51840, AT1G51850, AT1G51860, AT1G51890, AT1G52191, AT1G52200,
AT1G52530, AT1G52710, AT1G52720, AT1G52780, AT1G53163, AT1G53200, AT1G53325, AT1G53330, AT1G53350, AT1G53366, AT1G53370, AT1G53620, AT1G53625, AT1G53633, AT1G53635, AT1G53645, AT1G53710, AT1G53950, AT1G53970, AT1G54240, AT1G54355, AT1G54445, AT1G54450, AT1G54700, AT1G54880,
AT1G54890, AT1G55265, AT1G55440, AT1G55450, AT1G55460, AT1G55535, AT1G55690, AT1G55700, AT1G55750, AT1G55830, AT1G55928, AT1G55980, AT1G56060, AT1G56120, AT1G56130, AT1G56140, AT1G56270, AT1G56300, AT1G56460, AT1G56540, AT1G57906, AT1G58050, AT1G58055, AT1G58225, AT1G59570,
AT1G59835, AT1G59865, AT1G59910, AT1G59950, AT1G60010, AT1G60380, AT1G60420, AT1G60670, AT1G60783, AT1G60830, AT1G61100, AT1G61170, AT1G61270, AT1G61353, AT1G61370, AT1G61400, AT1G61420, AT1G61460, AT1G61470, AT1G61480, AT1G61490, AT1G61550, AT1G61910, AT1G62010, AT1G62181,
AT1G62250, AT1G62270, AT1G62320, AT1G62450, AT1G62840, AT1G63070, AT1G63230, AT1G63580, AT1G63730, AT1G63740, AT1G63750, AT1G63860, AT1G64195, AT1G64380, AT1G64385, AT1G64680, AT1G64830, AT1G64840, AT1G64890, AT1G64910, AT1G65481, AT1G65483, AT1G65486, AT1G65490, AT1G65500,
AT1G65510, AT1G65550, AT1G65690, AT1G65720, AT1G65845, AT1G65850, AT1G65870, AT1G65900, AT1G65907, AT1G66080, AT1G66090, AT1G66440, AT1G66780, AT1G66830, AT1G66910, AT1G66920, AT1G67050, AT1G67270, AT1G67310, AT1G67325, AT1G67330, AT1G67540, AT1G67620, AT1G67635, AT1G67820,
AT1G67930, AT1G68070, AT1G68080, AT1G68110, AT1G68180, AT1G68680, AT1G68872, AT1G68940, AT1G68945, AT1G69000, AT1G69030, AT1G69160, AT1G69290, AT1G69300, AT1G69325, AT1G69350, AT1G69430, AT1G69450, AT1G69470, AT1G69520, AT1G69550, AT1G69660, AT1G69730, AT1G69790, AT1G69818,
AT1G69900, AT1G69980, AT1G70100, AT1G70185, AT1G70200, AT1G70250, AT1G70420, AT1G70810, AT1G70949, AT1G70970, AT1G71015, AT1G71080, AT1G71170, AT1G71200, AT1G71280, AT1G71530, AT1G71691, AT1G71910, AT1G72060, AT1G72125, AT1G72141, AT1G72200, AT1G72290, AT1G72855, AT1G72860,
AT1G72870, AT1G72880, AT1G73020, AT1G73180, AT1G73430, AT1G73655, AT1G73740, AT1G73860, AT1G73875, AT1G73970, AT1G73980, AT1G74010, AT1G74270, AT1G74280, AT1G74300, AT1G74370, AT1G74440, AT1G74448, AT1G74610, AT1G74640, AT1G74680, AT1G74750, AT1G74770, AT1G74780, AT1G74790,
AT1G74840, AT1G74870, AT1G75200, AT1G75210, AT1G75230, AT1G75460, AT1G75710, AT1G76070, AT1G76120, AT1G76330, AT1G76370, AT1G76380, AT1G76440, AT1G76450, AT1G76580, AT1G76600, AT1G76610, AT1G76780, AT1G76970, AT1G77122, AT1G77290, AT1G77330, AT1G77530, AT1G77620, AT1G77810,
AT1G77815, AT1G78180, AT1G78190, AT1G78500, AT1G78530, AT1G78780, AT1G78830, AT1G78915, AT1G78940, AT1G79130, AT1G79160, AT1G79170, AT1G79570, AT1G80000, AT1G80450, AT1G80510, AT1G80520, AT1G80720, AT1G80745, AT2G01023, AT2G01400, AT2G01480, AT2G01560, AT2G01740, AT2G01790,
AT2G02060, AT2G02103, AT2G02520, AT2G02550, AT2G02730, AT2G02960, AT2G03010, AT2G03250, AT2G03330, AT2G03630, AT2G03850, AT2G03955, AT2G04070, AT2G04170, AT2G04500, AT2G04680, AT2G04740, AT2G04860, AT2G04925, AT2G05160, AT2G05752, AT2G05755, AT2G05910, AT2G06025, AT2G07180,
AT2G07190, AT2G07362, AT2G08986, AT2G09795, AT2G10340, AT2G12290, AT2G12461, AT2G13295, AT2G13665, AT2G14080, AT2G14160, AT2G14255, AT2G14635, AT2G14835, AT2G14878, AT2G14900, AT2G15170, AT2G15327, AT2G15555, AT2G15640, AT2G15780, AT2G15830, AT2G16245, AT2G16530, AT2G16592,
AT2G16594, AT2G16595, AT2G17036, AT2G17525, AT2G17600, AT2G17680, AT2G17740, AT2G17760, AT2G18010, AT2G18140, AT2G18162, AT2G18200, AT2G18420, AT2G18690, AT2G18910, AT2G18980, AT2G19010, AT2G19060, AT2G19130, AT2G19210, AT2G19240, AT2G20110, AT2G20142, AT2G20320, AT2G20562,
AT2G20760, AT2G20830, AT2G20835, AT2G21010, AT2G21160, AT2G21200, AT2G21230, AT2G21480, AT2G21550, AT2G21840, AT2G21850, AT2G22030, AT2G22230, AT2G22460, AT2G22650, AT2G22795, AT2G22880, AT2G22942, AT2G23171, AT2G23200, AT2G23270, AT2G23300, AT2G23321, AT2G23450, AT2G23520,
AT2G23530, AT2G23820, AT2G24130, AT2G24300, AT2G24617, AT2G24620, AT2G24735, AT2G25010, AT2G25185, AT2G25250, AT2G25482, AT2G25735, AT2G25737, AT2G26360, AT2G26370, AT2G26970, AT2G27310, AT2G27320, AT2G27389, AT2G27420, AT2G27590, AT2G27660, AT2G27720, AT2G27780, AT2G28270,
AT2G28450, AT2G28460, AT2G28570, AT2G28770, AT2G28940, AT2G28960, AT2G28970, AT2G28990, AT2G29000, AT2G29065, AT2G29250, AT2G29340, AT2G29520, AT2G29790, AT2G29995, AT2G30020, AT2G30090, AT2G30180, AT2G30270, AT2G30300, AT2G30560, AT2G30650, AT2G30660, AT2G30840, AT2G30850,
AT2G30940, AT2G30985, AT2G31018, AT2G31110, AT2G31345, AT2G31420, AT2G31425, AT2G31710, AT2G31800, AT2G31810, AT2G31820, AT2G31990, AT2G32030, AT2G32090, AT2G32110, AT2G32170, AT2G32220, AT2G32295, AT2G32350, AT2G32520, AT2G32580, AT2G32600, AT2G32840, AT2G33140, AT2G33170,
AT2G33350, AT2G33585, AT2G33710, AT2G33780, AT2G33793, AT2G33847, AT2G33850, AT2G33890, AT2G33900, AT2G33910, AT2G33930, AT2G33940, AT2G33950, AT2G33960, AT2G33970, AT2G34120, AT2G34160, AT2G34170, AT2G34185, AT2G34315, AT2G34330, AT2G34400, AT2G34620, AT2G34670, AT2G34810,
AT2G34930, AT2G34950, AT2G35208, AT2G35390, AT2G35410, AT2G35790, AT2G35810, AT2G35830, AT2G35900, AT2G35910, AT2G36026, AT2G36180, AT2G36340, AT2G36410, AT2G36440, AT2G36470, AT2G37140, AT2G37310, AT2G37320, AT2G37440, AT2G37680, AT2G37780, AT2G37800, AT2G37820, AT2G38152,
AT2G38255, AT2G38550, AT2G38680, AT2G38870, AT2G39040, AT2G39170, AT2G39390, AT2G39400, AT2G39410, AT2G39415, AT2G39420, AT2G39430, AT2G39518, AT2G39520, AT2G39530, AT2G39540, AT2G39580, AT2G39630, AT2G39640, AT2G39950, AT2G39960, AT2G39980, AT2G40008, AT2G40113, AT2G40260,
AT2G40400, AT2G40920, AT2G41178, AT2G41750, AT2G41810, AT2G41835, AT2G41945, AT2G41950, AT2G42020, AT2G42060, AT2G42110, AT2G42360, AT2G42730, AT2G42750, AT2G42770, AT2G42780, AT2G42980, AT2G43150, AT2G43310, AT2G43371, AT2G43390, AT2G43580, AT2G43590, AT2G43620, AT2G43630,
AT2G43690, AT2G43720, AT2G43760, AT2G43780, AT2G43890, AT2G44090, AT2G44220, AT2G44260, AT2G44360, AT2G44370, AT2G44380, AT2G44390, AT2G44400, AT2G44580, AT2G44770, AT2G45406, AT2G45434, AT2G45500, AT2G45620, AT2G45670, AT2G45730, AT2G45850, AT2G45920, AT2G46000, AT2G46150,
AT2G46380, AT2G46493, AT2G46494, AT2G46535, AT2G46620, AT2G46640, AT2G46735, AT2G46850, AT2G46915, AT2G47485, AT2G47550, AT2G47630, AT2G47890, AT2G47950, AT3G01202, AT3G01230, AT3G01323, AT3G01325, AT3G01329, AT3G01331, AT3G01400, AT3G01513, AT3G01720, AT3G01730, AT3G01740,
AT3G01820, AT3G01830, AT3G01870, AT3G01920, AT3G01961, AT3G02270, AT3G02315, AT3G02320, AT3G02420, AT3G02430, AT3G02500, AT3G02590, AT3G02700, AT3G02710, AT3G02790, AT3G02840, AT3G03000, AT3G03150, AT3G03160, AT3G03272, AT3G03280, AT3G03320, AT3G03500, AT3G03560, AT3G03570,
AT3G03670, AT3G03680, AT3G03700, AT3G03845, AT3G04180, AT3G04220, AT3G04250, AT3G04330, AT3G04360, AT3G04545, AT3G04590, AT3G04600, AT3G04700, AT3G04721, AT3G04854, AT3G05390, AT3G05400, AT3G05700, AT3G05725, AT3G05730, AT3G06142, AT3G06210, AT3G06600, AT3G06630, AT3G06680,
AT3G06750, AT3G06780, AT3G06870, AT3G06880, AT3G06890, AT3G06920, AT3G07030, AT3G07190, AT3G07195, AT3G07200, AT3G07250, AT3G07260, AT3G07500, AT3G07510, AT3G07600, AT3G07930, AT3G09030, AT3G09040, AT3G09050, AT3G09060, AT3G09410, AT3G09430, AT3G09480, AT3G09490, AT3G09510,
AT3G09925, AT3G09930, AT3G09960, AT3G10020, AT3G10195, AT3G10200, AT3G10250, AT3G10430, AT3G10590, AT3G10750, AT3G10760, AT3G10790, AT3G11385, AT3G11395, AT3G11405, AT3G11420, AT3G11500, AT3G11505, AT3G11580, AT3G11825, AT3G12040, AT3G12100, AT3G12150, AT3G12540, AT3G12650,
AT3G12900, AT3G12910, AT3G12950, AT3G13030, AT3G13061, AT3G13062, AT3G13175, AT3G13226, AT3G13335, AT3G13437, AT3G13440, AT3G13500, AT3G13525, AT3G13594, AT3G13800, AT3G13820, AT3G13880, AT3G14030, AT3G14060, AT3G14140, AT3G14470, AT3G14740, AT3G15120, AT3G15130, AT3G15220,
AT3G15240, AT3G15357, AT3G15420, AT3G15430, AT3G15518, AT3G15604, AT3G15760, AT3G15910, AT3G16175, AT3G16180, AT3G16300, AT3G16552, AT3G16700, AT3G16940, AT3G17140, AT3G17150, AT3G17152, AT3G17410, AT3G17460, AT3G17770, AT3G17780, AT3G17850, AT3G17920, AT3G18250, AT3G18450,
AT3G18620, AT3G18640, AT3G18790, AT3G18930, AT3G18950, AT3G19010, AT3G19120, AT3G19360, AT3G19430, AT3G19610, AT3G19615, AT3G19630, AT3G19660, AT3G19663, AT3G19690, AT3G19790, AT3G19800, AT3G20015, AT3G20160, AT3G20260, AT3G20270, AT3G20360, AT3G20380, AT3G20460, AT3G20510,
AT3G20530, AT3G20640, AT3G20730, AT3G20760, AT3G20820, AT3G21080, AT3G21338, AT3G21340, AT3G21351, AT3G21620, AT3G21650, AT3G21810, AT3G21940, AT3G21960, AT3G21970, AT3G21980, AT3G22020, AT3G22030, AT3G22053, AT3G22060, AT3G22250, AT3G22430, AT3G22510, AT3G22690, AT3G22770,
AT3G22800, AT3G22845, AT3G22850, AT3G23175, AT3G23390, AT3G23690, AT3G23870, AT3G24190, AT3G24332, AT3G24450, AT3G24518, AT3G24610, AT3G24929, AT3G25200, AT3G25400, AT3G25510, AT3G26115, AT3G26340, AT3G26370, AT3G26440, AT3G26445, AT3G26616, AT3G26910, AT3G26930, AT3G26934,
AT3G27090, AT3G27110, AT3G27120, AT3G27150, AT3G27210, AT3G27325, AT3G27400, AT3G27416, AT3G27420, AT3G27610, AT3G27930, AT3G27950, AT3G28480, AT3G28550, AT3G28590, AT3G28630, AT3G28700, AT3G28810, AT3G28940, AT3G29000, AT3G29010, AT3G29033, AT3G29034, AT3G29075, AT3G29431,
AT3G29580, AT3G29785, AT3G30345, AT3G30390, AT3G30820, AT3G30840, AT3G32047, AT3G33293, AT3G33393, AT3G33494, AT3G41761, AT3G41979, AT3G42550, AT3G42770, AT3G42970, AT3G43240, AT3G43250, AT3G43402, AT3G43432, AT3G43550, AT3G43890, AT3G44060, AT3G44140, AT3G44180, AT3G44400,
AT3G44700, AT3G44718, AT3G44980, AT3G45040, AT3G45050, AT3G45080, AT3G45093, AT3G45160, AT3G45180, AT3G45410, AT3G45420, AT3G45440, AT3G45525, AT3G45660, AT3G45690, AT3G45851, AT3G45910, AT3G45990, AT3G46110, AT3G46170, AT3G46190, AT3G46280, AT3G46340, AT3G46370, AT3G46600,
AT3G46690, AT3G46730, AT3G46850, AT3G46875, AT3G46880, AT3G46920, AT3G46930, AT3G46990, AT3G47000, AT3G47090, AT3G47100, AT3G47110, AT3G47150, AT3G47160, AT3G47380, AT3G47543, AT3G47550, AT3G47670, AT3G47800, AT3G47830, AT3G47836, AT3G48070, AT3G48080, AT3G48180, AT3G48200,
AT3G48205, AT3G48209, AT3G48220, AT3G48237, AT3G48240, AT3G48420, AT3G48440, AT3G48570, AT3G48640, AT3G48710, AT3G49130, AT3G49190, AT3G49200, AT3G49370, AT3G49400, AT3G49410, AT3G49610, AT3G50050, AT3G50190, AT3G50210, AT3G50337, AT3G50390, AT3G50550, AT3G50764, AT3G50845,
AT3G50860, AT3G50900, AT3G51090, AT3G51265, AT3G51330, AT3G51340, AT3G51360, AT3G51450, AT3G51890, AT3G52040, AT3G52060, AT3G52070, AT3G52105, AT3G52120, AT3G52520, AT3G52580, AT3G52710, AT3G53080, AT3G53170, AT3G53235, AT3G53270, AT3G53390, AT3G53430, AT3G53600, AT3G53775,
AT3G53810, AT3G53820, AT3G54190, AT3G54200, AT3G54460, AT3G54500, AT3G54520, AT3G54530, AT3G54680, AT3G54740, AT3G54780, AT3G54790, AT3G54800, AT3G55050, AT3G55252, AT3G55410, AT3G55550, AT3G55646, AT3G55677, AT3G55780, AT3G55790, AT3G55840, AT3G56020, AT3G56030, AT3G56060,
AT3G56410, AT3G56610, AT3G56750, AT3G56830, AT3G56840, AT3G57280, AT3G57400, AT3G57460, AT3G57470, AT3G57480, AT3G57540, AT3G57640, AT3G57700, AT3G57760, AT3G57790, AT3G57950, AT3G57960, AT3G58193, AT3G58196, AT3G58300, AT3G58320, AT3G58370, AT3G58380, AT3G58520, AT3G58600,
AT3G58610, AT3G58720, AT3G58770, AT3G58940, AT3G59080, AT3G59210, AT3G59300, AT3G59310, AT3G59320, AT3G59470, AT3G59570, AT3G59610, AT3G59620, AT3G59660, AT3G59670, AT3G59695, AT3G59730, AT3G59780, AT3G59800, AT3G60210, AT3G60290, AT3G60540, AT3G60770, AT3G60780, AT3G60790,
AT3G60850, AT3G61035, AT3G61390, AT3G61545, AT3G61550, AT3G61560, AT3G61770, AT3G61800, AT3G61840, AT3G62080, AT3G62120, AT3G62200, AT3G62220, AT3G62330, AT3G62510, AT3G62810, AT3G62840, AT3G62988, AT3G63270, AT3G63360, AT3G63380, AT3G63450, AT4G00005, AT4G00200, AT4G00238,
AT4G00810, AT4G00905, AT4G00955, AT4G01040, AT4G01245, AT4G01380, AT4G01700, AT4G01735, AT4G01740, AT4G01870, AT4G01883, AT4G01890, AT4G01925, AT4G02200, AT4G02210, AT4G02250, AT4G02405, AT4G02410, AT4G02540, AT4G02650, AT4G03020, AT4G03038, AT4G03135, AT4G03260, AT4G03290,
AT4G03295, AT4G03298, AT4G03370, AT4G03440, AT4G03443, AT4G03460, AT4G03480, AT4G03565, AT4G03630, AT4G03965, AT4G04480, AT4G04745, AT4G08360, AT4G08380, AT4G08450, AT4G08555, AT4G08691, AT4G08760, AT4G08850, AT4G08960, AT4G09110, AT4G09120, AT4G09360, AT4G09420, AT4G09770,
AT4G09775, AT4G09780, AT4G09784, AT4G10050, AT4G10060, AT4G10220, AT4G10480, AT4G10500, AT4G10540, AT4G10720, AT4G10730, AT4G10930, AT4G11000, AT4G11170, AT4G11270, AT4G11355, AT4G11390, AT4G11393, AT4G11521, AT4G11550, AT4G11630, AT4G11670, AT4G11790, AT4G11930, AT4G11940
